PD004316
Homo sapiens, Probes & Drugs

Targets (5):
- TSHR (thyroid stimulating hormone receptor): biochemical pActivity 4.5
- KMT2A (lysine methyltransferase 2A): biochemical pActivity 4.95
- MEN1 (menin 1): biochemical pActivity 4.95
- AMPC: biochemical pActivity 4.58
- CYP3A4 (cytochrome P450 family 3 subfamily A member 4): biochemical pActivity 5.1
